Gene list: 16353136-Table3
Species: Homo sapiens
Database: Harmonizome dataset GeneSigDB Published Gene Signatures
Study: PMID:16353136
Link: http://genesigdb.org/genesigdb/signaturedetail.jsp?signatureId=16353136-Table3
Set type: PubMedID
Association: gene-PubMedID associations by PubMedID of publication reporting gene signature
Measurement: association by data aggregation

Genes (84):
- ME1 (malic enzyme 1)
- GLTP (glycolipid transfer protein)
- SP100 (SP100 nuclear body protein)
- TMPRSS11D (transmembrane serine protease 11D)
- CRISP3 (cysteine rich secretory protein 3)
- CELSR1 (cadherin EGF LAG seven-pass G-type receptor 1)
- PDCD4 (programmed cell death 4)
- PPL (periplakin)
- AFDN (afadin, adherens junction formation factor)
- IFI16 (interferon gamma inducible protein 16)
- ELOVL5 (ELOVL fatty acid elongase 5)
- SPINK5 (serine peptidase inhibitor Kazal type 5)
- GFOD2 (Gfo/Idh/MocA-like oxidoreductase domain containing 2)
- ISG15 (ISG15 ubiquitin like modifier)
- CWH43 (cell wall biogenesis 43 C-terminal homolog)
- HOPX (HOP homeobox)
- GRM4 (glutamate metabotropic receptor 4)
- VSIG4 (V-set and immunoglobulin domain containing 4)
- ZBED2 (zinc finger BED-type containing 2)
- SPRR1A (small proline rich protein 1A)
- NDRG4 (NDRG family member 4)
- CAMKV (CaM kinase like vesicle associated)
- NEBL (nebulette)
- TMPRSS11E (transmembrane serine protease 11E)
- KRT4 (keratin 4)
- EMP1 (epithelial membrane protein 1)
- RRM2 (ribonucleotide reductase regulatory subunit M2)
- CDA (cytidine deaminase)
- LGR5 (leucine rich repeat containing G protein-coupled receptor 5)
- PDLIM5 (PDZ and LIM domain 5)
- EDN3 (endothelin 3)
- HSPB8 (heat shock protein family B (small) member 8)
- KLK10 (kallikrein related peptidase 10)
- CRNN (cornulin)
- PTK6 (protein tyrosine kinase 6)
- KRT1 (keratin 1)
- EREG (epiregulin)
- PPP1R3C (protein phosphatase 1 regulatory subunit 3C)
- TGM3 (transglutaminase 3)
- DSG1 (desmoglein 1)
- ENDOU (endonuclease, poly(U) specific)
- CITED2 (Cbp/p300 interacting transactivator with ED-rich tail 2)
- TLR8 (toll like receptor 8)
- SCEL (sciellin)
- KLK13 (kallikrein related peptidase 13)
- HCG9 (HLA complex group 9)
- PRSS2 (serine protease 2)
- CLIC3 (CLIC family member 3)
- SULT2B1 (sulfotransferase family 2B member 1)
- IL1RN (interleukin 1 receptor antagonist)
- MIR3187 (microRNA 3187)
- CXCR2 (C-X-C motif chemokine receptor 2)
- DTL (denticleless E3 ubiquitin protein ligase adapter)
- PLOD2 (procollagen-lysine,2-oxoglutarate 5-dioxygenase 2)
- GPX3 (glutathione peroxidase 3)
- SPP1 (secreted phosphoprotein 1)
- SPRR2D (small proline rich protein 2D)
- FOXL2 (forkhead box L2)
- EPB41L3 (erythrocyte membrane protein band 4.1 like 3)
- SLURP1 (secreted LY6/PLAUR domain containing 1)
- SPRR2C (small proline rich protein 2C (pseudogene))
- KLK12 (kallikrein related peptidase 12)
- ECT2 (epithelial cell transforming 2)
- HPGD (15-hydroxyprostaglandin dehydrogenase)
- CAMKK2 (calcium/calmodulin dependent protein kinase kinase 2)
- UPK1A (uroplakin 1A)
- ESR2 (estrogen receptor 2)
- PRSS3 (serine protease 3)
- KIF18B (kinesin family member 18B)
- KCNJ4 (potassium inwardly rectifying channel subfamily J member 4)
- CRCT1 (cysteine rich C-terminal 1)
- KLK8 (kallikrein related peptidase 8)
- BBOX1 (gamma-butyrobetaine hydroxylase 1)
- KRT3 (keratin 3)
- PSMB9 (proteasome 20S subunit beta 9)
- RUNX1 (RUNX family transcription factor 1)
- SPRR3 (small proline rich protein 3)
- GYS2 (glycogen synthase 2)
- CRYAB (crystallin alpha B)
- PLSCR1 (phospholipid scramblase 1)
- RHCG (Rh family C glycoprotein)
- RAPGEF3 (Rap guanine nucleotide exchange factor 3)
- KLK11 (kallikrein related peptidase 11)
- KLK7 (kallikrein related peptidase 7)
